# Char syndrome

Organism: Homo sapiens
Source: Rat Genome Database disease ontology annotations
Evidence codes: EXP inferred from experiment; IAGP association of genotype and phenotype; ISS sequence or structural similarity

A patent ductus arteriosus with facial dysmorphism and abnormal fifth digits.

Genes annotated directly (1):
- TFAP2B (transcription factor AP-2 beta): EXP from CTD; IAGP from ClinVar; IAGP from OMIM; 7 more

Identifier: DOID:0060563
Synonyms: CHAR; Patent Ductus Arteriosus With Facial Dysmorphism And Abnormal Fifth Digits
Parent terms: is a patent ductus arteriosus; is a syndrome; is a Multiple Abnormalities
